PET complex (GO:1990923)
Mus musculus, miEAA, GO Annotations indirect mature

microRNAs (14):
mmu-miR-466a-3p, mmu-miR-466o-3p, mmu-miR-297b-3p, mmu-miR-467g, mmu-miR-466c-3p, mmu-miR-466e-3p, mmu-miR-466p-3p, mmu-miR-466l-3p, mmu-miR-466d-3p, mmu-miR-17-5p, mmu-miR-466b-3p, mmu-miR-466f-3p, mmu-miR-466m-3p, mmu-miR-1b-5p
